# decreased protein localization to chromatin at RNA polymerase II-transcribed genes during vegetative growth

Organism: Schizosaccharomyces pombe
Source: PomBase single-locus phenotype annotations

A cell phenotype observed in the vegetative growth phase of the life cycle in which the localization of a protein to regions of chromatin containing genes that can be transcribed by RNA polymerase II is decreased.

Genes whose perturbation gives this phenotype (7):
- cdk9 (P-TEFb-associated cyclin-dependent protein kinase Cdk9): cdk9-T120G (amino_acid_mutation, Not assayed or wild type, Chromatin immunoprecipitation experiment) PMID:32496538; cdk9-T120G (amino_acid_mutation, Not assayed or wild type, Co-immunoprecipitation experiment) PMID:19328067; cdk9-T120G (amino_acid_mutation, Not assayed or wild type, Immunolocalization experiment data) PMID:19328067
- dis2 (type 1 serine/threonine-protein phosphatase catalytic subunit Dis2): dis2delta (deletion, Chromatin immunoprecipitation experiment) PMID:30282034
- gcn5 (SAGA complex histone acetyltransferase catalytic subunit Gcn5): gcn5delta (deletion, Chromatin immunoprecipitation experiment) PMID:36793083; gcn5delta (deletion, quantitative PCR) PMID:36793083; gcn5-E191Q (amino_acid_mutation, Not assayed or wild type, quantitative PCR) PMID:36793083
- htb1 (histone H2B Htb1): htb1-G52D (amino_acid_mutation, Not assayed or wild type, Chromatin immunoprecipitation experiment) PMID:40402811; htb1-P102L (amino_acid_mutation, Not assayed or wild type, Chromatin immunoprecipitation experiment) PMID:40402811; htb1-D67N (amino_acid_mutation, Not assayed or wild type, Chromatin immunoprecipitation experiment) PMID:40402811; 1 more
- mcs6 (transcription factor TFIIH associated cyclin-dependent protein kinase Mcs6): mcs6-L87G (amino_acid_mutation, Not assayed or wild type, Immunolocalization experiment data) PMID:19328067
- ncRNA.1343 (ncRNA): ncRNA-1343delta (deletion, Chromatin immunoprecipitation experiment) PMID:25428589
- spt5 (DSIF transcription elongation factor complex subunit Spt5): spt5-degron (fusion_or_chimera, Knockdown, Chromatin immunoprecipitation experiment) PMID:28366642; spt5-CTD-T1E (amino_acid_mutation, Not assayed or wild type, Chromatin immunoprecipitation experiment) PMID:30282034

Further genes annotated to more specific terms (8):
- ams2 (GATA-type transcription factor Ams2)
- snf22 (SWI/SNF ATP-dependent chromatin remodeler Snf22)
- lsk1 (P-TEFb-associated cyclin-dependent protein kinase Lsk1)
- spt16 (histone H2A-H2B chaperone, FACT complex subunit Spt16)
- rpb1 (DNA-directed RNA polymerase II subunit Rpb1)
- snf21 (RSC-type complex ATPase Snf21)
- ies6 (Ino80 complex subunit Les6)
- fft3 (protein Fft3)

Identifier: FYPO:0004161
Synonyms: decreased protein localisation to chromatin at RNA polymerase II-transcribed genes during vegetative growth; decreased protein localization to chromatin at polymerase II transcribed genes during vegetative growth; decreased protein localization to chromatin at RNA polymerase II-regulated genes during vegetative growth; reduced protein localization to chromatin at RNA polymerase II-transcribed genes during vegetative growth
Parent terms: is a decreased protein localization to chromatin during vegetative growth
Child terms with annotated genes: decreased protein localization to chromatin at RNA polymerase II promoter during vegetative growth (3); decreased protein localization to chromatin at highly transcribed RNA polymerase II genes during vegetative growth (5)
